# specification of anterior mesonephric tubule identity (GO:0072168)

Organism: Homo sapiens
Source: miEAA, GO Annotations indirect mature

microRNAs (4):
- hsa-miR-200c-3p
- hsa-miR-21-5p
- hsa-miR-451a
- hsa-miR-93-5p
